# positive regulation of monocyte aggregation

Organism: Bos taurus
Source: Gene Ontology annotations
Aspect: biological process
Evidence codes: IEA electronic annotation

Any process that activates or increases the frequency, rate or extent of monocyte aggregation.

Genes annotated directly (2):
- CD44 (CD44 molecule): involved in, IEA
- NR4A3 (nuclear receptor subfamily 4 group A member 3): involved in, IEA

Identifier: GO:1900625
Synonyms: activation of mononuclear phagocyte aggregation; positive regulation of mononuclear phagocyte aggregation; up regulation of monocyte aggregation; up regulation of mononuclear phagocyte aggregation; up-regulation of monocyte aggregation; up-regulation of mononuclear phagocyte aggregation
Parent terms: is a regulation of monocyte aggregation; is a positive regulation of leukocyte cell-cell adhesion
Regulates: positively regulates monocyte aggregation
